GATA4 (GATA binding protein 4)
Homo sapiens, ChIP-Atlas target genes

Method: ChIP-seq peaks within 1 kb of the transcription start site, averaged over public experiments; at most 1,000 genes are listed

Genes ranked by mean peak score (1000):
SMG7, CALM2, COX7C, WDR74, SPINK4, PIK3CA, NEMF, SYNRG, RASGRP3, VILL, GSTO1, SLC25A12, NUP153, NR0B2, CCDC141, RRBP1, SLC45A4, CPOX, ALPK3, SDE2, HPD, PSMD9, LYL1, FDPS, ETFA,
EHBP1, SH2B3, SMARCD3, ZNF91, ZNF565, ZNF146, NUDT3, CYB5R4, MTRNR2L8, PNPLA6, STK40, NR5A2, HNMT, TIGAR, PPP1R12B, FDFT1, MTRNR2L2, SAYSD1, CBLL1, CTSH, HTR5A, VWA5A, GHRL, HINT1, ETFB,
ANKRD1, AQP10, PPP1R15A, ATG4C, NEBL, SEC14L5, TMEM144, APOA2, SLC38A8, HEXIM1, MTRFR, CSTF1, AURKA, ETFDH, C4orf46, VTN, DDX49, COPE, SPATC1L, FBXO11, GPN2, ZNF721, PIGG, PLAAT5, ZNF566,
BTNL8, CACNB2, OBSL1, INHA, G3BP2, NAA38, CYB5D1, CMSS1, ILF2, UBB, PFDN1, CREBL2, TNFRSF19, ARL13B, SRSF1, WWOX, CDK12, POLR3B, GPR137, ILF3, RESF1, PLAGL1, EPHA3, KLC2, ACOT7,
CCDC174, PSMC6, MTRF1L, TJP1, ZNF609, SOS1, P4HA1, GUCA2A, ZNF850, CTCF, ELF1, BMPR1A, FAM117A, BATF, RNF5, AGPAT1, HSP90AA1, RAD23A, MORC4, LAD1, SOWAHB, PPA1, RPAP1, PITHD1, COLEC12,
LGR5, RHOBTB1, EDN1, CEP85L, C2CD5, EFCAB6, PABIR3, CLIC5, EXOG, RGS5, TRIP12, FBXO36, WDR20, C4BPB, PIKFYVE, MAPKAPK5, DENND4A, H4C3, DCAF7, TAX1BP3, ARHGEF10L, HNF4A, C12orf43, SCAF11, ING1,
SMAD5, SEPTIN9, CRIP1, METAP1, MGST2, DLG2, TUT1, SH3TC2, TSLIG1, RBBP4, RUNX1T1, SF3A2, PLEKHJ1, STX6, IVNS1ABP, RAPGEF4, KMT5C, CASP10, ASNSD1, ASDURF, ABT1, XTBD1, DDOST, PNPLA8, ZNF669,
NAF1, ALG10, EID2, SELENOP, HIC1, ZNF219, NSUN6, MMP15, ZBED8, OSGEPL1, KDM3A, PSAP, GSE1, MYRF, SLC60A2, TMX4, JAML, ZNF343, BCO2, CLCN3, GTF2H3, EIF2B1, SPHK2, RPL18, BAD,
ORAI3, WDR43, ZNF526, DEDD2, SP2, ALPK2, DAB2, ABCC5, TM2D1, FABP6, SGK1, PDE4D, PPP1R3B, PRSS2, RHEX, RGPD8, RGPD5, ZNF446, TASP1, FAM32A, KRT8, MAST4, ZSCAN31, RPS19, IRF9,
DENND2B, PPIL3, NIF3L1, APTX, CLDN6, NR1H3, ACP2, TPR, ODR4, IQCH, DDX41, AAGAB, SP5, SSBP3, POGK, STIM2, DARS2, CENPL, ATL2, PACSIN2, POPDC2, ZDHHC6, VTI1A, DCTN1, COX18,
SIRT4, DCUN1D5, SLC30A6, LRMDA, ITSN1, CRYZL1, ST8SIA1, NPPB, RAI14, TFAM, NFE2, TNNT2, AHCY, GATA6, DSE, KIAA1191, TMCC3, ARIH1, RGPD6, OSGEP, APEX1, ZNF354A, ALDH3A2, NTMT2, KLHL18,
KIF9, PIK3C2B, ATP1A1, CENPA, KRABD2, CCDC183, SORBS2, RND2, HPN, RPS6, GBA1, IFT27, LRCH4, SMARCA5, TTC13, TSPYL4, SPECC1, HNRNPL, LARP4, ARNT, ICAM4, ZNF587B, HMGB2, IER5, BTBD10,
MAML3, ZSWIM3, ACOT8, RAPGEF2, RANBP2, BCAR3, SPRY1, ATF6, CCNDBP1, PKP4, DDX59, HBS1L, WDR13, MED10, CDK7, LBR, FBXW12, ZNF253, TTI2, TOMM34, SMNDC1, TPRG1L, SNRNP70, FBXO24, DVL2,
CCNG1, ABCB10, WDR46, POLDIP3, PFDN6, ASAP1, PPP2R1A, COQ8B, TIMM22, H2AC15, PAX2, SZRD1, HK1, ZSCAN30, PKIB, HUS1, WBP4, CHD1, SMIM15, TLE3, ZNF613, TNPO1, SCNN1A, FGF8, ERAP2,
ASPG, NRL, H4C8, RAB5B, ISG20, CYRIB, TBC1D17, AKT1S1, CIC, TDRKH, CCDC150, OSBPL8, H6PD, ARHGAP45, LRRC61, GATA4, ACTR3C, NUDT9, ZNF414, STAT6, NUP58, PSMC4, SUMF2, SMAD7, INTS7,
DTL, FAM20B, TOMM40, MEA1, KLHDC3, RPS6KA5, NFKBIZ, ARRDC4, CYP2S1, RSRC1, PSMD3, NPAT, ATM, THAP1, PPFIBP2, MAPKAPK3, CISH, GNPDA2, SLC8A1, ATP6V0E1, NEDD4L, MRPL53, ZNG1E, PPP6R1, DCAF11,
PABPN1, ZNF451, NFATC2IP, NUF2, TOB2, NASP, PLEKHG6, DDX18, ERLN, CAB39, PKHD1L1, SLC7A2, TTC32, TMCO6, ALG10B, DLC1, RHBDD2, ARF5, RUMY1, FTL, CTDSP1, NCOA3, NPAS4, HNRNPF, LAPTM4A,
CDC25C, SUPT7L, SLC4A1AP, HACL1, BTD, SYCN, NR2F2, PCGF1, NXF1, NDUFB6, FHL2, LEPROTL1, SCRIB, SPTSSA, TP53BP1, SPAG7, H4C4, TRIM63, STAT3, SLC14A1, PIH1D1, RHOT1, MITF, PTPN4, OR51M1,
PRKAB1, MYORG, RPTOR, IL9, HBP1, AKAP9, TRIB1, PGC, SKA1, METTL13, EIF4A1, UBE2K, RSF1, INO80, ZNF48, ARHGAP25, ATP5F1B, PCYT2, HIF1A, PLEKHA7, VIT, PALS1, RFC1, RPL8, HEATR5A,
KIAA0319L, ATG4D, SEC14L1, CD2BP2, CAPN1, ZNG1C, USP22, DPP4, ADGRA3, MBOAT7, CTNNA3, TMPRSS11F, SNRPD2, QPCTL, MAP2K6, DUSP6, SPTLC1, DMXL1, RFWD3, LNPK, RGPD2, RGPD1, BTG1, BMF, H4C15,
H4C14, ELF2, GP1BB, IGFL4, FASTKD4, IFI16, HERC2, COMMD2, PDHA1, EIF2AK3, ARL6IP1, TMEM9, TSFM, DOK4, PPP1R12A, POMK, DNPEP, B4GALT3, QSER1, GOSR2, TMEM106B, IMPDH2, RFX1, PSAPL1, IGFL2,
VAMP4, DGKD, SNX1, WDPCP, MDH1, ARRDC3, AATF, LRRC1, WDTC1, ANK3, CERS4, RPS6KA4, DHRS7B, ANKRD17, TM4SF5, CDKN2AIP, SRCAP, LOC730183, SYNPO2L, FAM86B1, CDK4, TBC1D15, CBX5, KRTAP3-1, ATP6V1E1,
COA6, SLC7A8, PERP, SIX1, LGALS4, DKK1, ZNF687, RILP, POLA2, TOM1, ACTR1B, BAX, ELAC2, MUL1, EVI5L, P2RX6, RPRD2, DGLUCY, PRMT5, PPAN-P2RY11, PPAN, PLS1, GARS1, SCFD1, WDR48,
SCN11A, PPP6R3, RASSF4, STRA6, ADGRF4, SLC1A5, PTK2B, FCHO2, WEE1, ZNG1F, GBP3, ARRB1, PRORP, PPP2R3C, KRR1, RNF121, LOC100133315, EBP, SELENOH, OPA1, MTF2, BLOC1S5, TFPT, PRPF31, TMEM167B,
ANAPC10, ABCE1, ZNF140, NDUFA2, IK, RPS6KA2, FRMD3, EMC9, UFL1, STARD10, DNAJB1, ABCF3, IQGAP2, NCOA1, VCPKMT, PRSS23, ADAMTS10, LSR, SLC25A23, NUCB2, CCDC97, TNPO2, TIGD1, SYS1, EIF4E2,
AP3S1, SNRPC, GTF2IRD2B, PMF1-BGLAP, PMF1, SP1, SC5D, LDLRAD4, HSD17B4, ADARB1, PSTK, FAM53C, INTS9, HMBOX1, MBOAT4, CCDC34, PCMTD1, DBI, C2orf76, MAGI1, SELENOK, SERINC3, SH3GLB1, DTD2, PRICKLE4,
CLDND1, ASH2L, AAMDC, ZDHHC17, WRAP53, METTL5, SAMD12, GAL3ST4, PLTP, ZNF584, SLC7A6, ACOX3, OSBP, PAX6, TP53I3, TOM1L2, THADA, RNPEP, HES1, GP2, UTP3, SLF1, KIAA0825, ART4, ANXA3,
HNRNPUL1, FTH1, ARHGAP24, SLC25A25, PDE4DIP, NAIF1, EZH1, RRAGD, VPS37A, CNOT7, PPP1R3C, KLF5, DPM2, ZC3H14, TOX4, RAB2B, NAA60, MECOM, DACT3, BRAP, ACAD10, GRB7, FILIP1, RPL3, ALKBH7,
SSH1, MROH7, CAMK2D, DNM2, ZG16B, RBM45, ECT2, TRIM16L, ITGB5, SALL4, GRWD1, DNMBP, RABGEF1, CD58, JUNB, JUN, CSTF3, UBQLN4, LAMTOR2, CFLAR, ZSCAN4, TMPPE, RPS6KC1, GLB1, UBXN7,
ELOF1, TP53, HSD17B11, COX16, DHRS7, DAW1, SHF, SRRT, SUSD1, FAM151A, H2BC15, PALD1, ANP32E, NFATC2, ZNF181, S1PR2, GAR1, PEX3, HIBADH, ADAT2, IDI1, APMAP, ZNF235, ZBTB3, DNAJB5,
CGGBP1, ELMOD2, STK25, POMZP3, BTG2, INPP5K, PRKRIP1, CCAR2, NOP58, CCNG2, PDHX, NBPF1, GTF2IRD2, C12orf57, APIP, SFRP5, ERP29, DCAF8, BBS7, UBE2D3, TFAP4, TECR, ARAP3, DPAGT1, UBE2M,
TIMM9, KIAA0586, CYTH1, PDCD1LG2, TXNIP, INTS5, SKIC2, NELFE, IL1RN, PIK3R1, HMGB1, C17orf75, TOGARAM1, KLHL28, PPP2R5C, ACP3, NFE2L2, MRPS18C, HELQ, POLD1, TMEM116, CRIPTO, TBC1D22A, MYO18A, POR,
DHRS2, CHURC1-FNTB, CHURC1, FGA, PLAAT3, ITFG2, ACSL1, NEXN, DUSP12, CCDC90B, NNMT, SKA2, PRR11, COQ5, HAX1, MCM7, AP4M1, STX18, NRAS, UBA52, IPO4, RPL27, SH3D19, ZFTRAF1, PNLIPRP1,
MRPL1, EPS8, MAGED1, SNRPB, CLU, ARPC2, FGD4, ETV5, CSKMT, C11orf98, TMEM242, TBX3, SEC31A, CLASP2, TEAD4, ZNF195, CALM1, PPOX, TGIF1, VPS52, RPS18, DNAJC9, MYLK3, GOSR1, SOWAHD,
LEMD3, ZNF8, NDUFA11, ACP6, POLG2, CBFA2T2, ACVR1B, UBALD2, H4C12, PGA4, SASH1, PISD, TRIM37, PDCD2L, STX7, XRRA1, SS18L2, SPCS2, ALDH4A1, RGN, GPR160, ABLIM1, UTS2, RPS27, TPRA1,
SPOP, RUNX1, RNF187, SMG5, HSPH1, CITED2, LIMA1, FBL, ZNF597, ZBED5, TRA2B, EAPP, KDM4B, SLC2A3, HMGCR, DHX30, TNC, TRIM5, SRSF7, RBBP6, PAIP2B, SHC1, ADTRP, FBXO22, CTNNB1,
JOSD2, ST7, CNGA4, SFXN5, PCBP2, TRMT2A, RANBP1, GP6, ITGB3BP, EFCAB7, ACTA2, ZGRF1, MRPL19, LARP7, FXYD2, VMAC, VPS18, SLCO2B1, GCKR, SSTR1, RSRP1, PPP1R17, NDUFAF5, ESF1, EEF1A1,
ZSCAN25, GTSF1L, SEC62, PTGR2, SDCBP, AGFG2, PKM, MRPL55, ZNF18, DHCR24, STX16, NDUFS3, KBTBD4, EIF4G2, UCKL1, ZCCHC8, KDM3B, DHX40, TRMT5, SLC38A6, ASF1B, LIX1, KHSRP, RNF220, MBD4,
IFT122, EFCAB14, ZSCAN22, RFESD, ARFGAP2, OSER1, FUS, UHMK1, ZNG1B, NAT10, TBL1X, PDIA3, PSPC1, ANXA9, IL11RA, BPNT1, ZNF202, ELOVL5, ZNF3, NHLRC2, DCLRE1A, ANKHD1-EIF4EBP3, ANKHD1, ADGRL2, FCF1,
AREL1, LARS1, PGA5, SMIM24, HSPA1B, CKS1B, MAZ, XRN1, PAFAH2, DUSP11, TMEM179B, EIF4A3, ISL1, PLEKHM3, MRPL40, HIRA, CD8A, SCAMP3, NR2F1, RIF1, AMPD3, SPATA2, CNOT6L, SRP72, PHACTR2
